Organism: Mus musculus
Source: Mouse Genome Informatics, Mammalian Phenotype annotations of single-gene genotypes

Genes whose perturbation gives this phenotype (26):
- Lgals12 (lectin, galactose binding, soluble 12): Lgals12<tm1Ftl>/Lgals12<tm1Ftl> PMID:21969596
- Mpg (N-methylpurine-DNA glycosylase): Mpg<tm1Rhe>/Mpg<tm1Rhe> PMID:11463841
- Ccdc80 (coiled-coil domain containing 80): Ccdc80<tm1Ftrm>/Ccdc80<tm1Ftrm> PMID:22753645
- Cers6 (ceramide synthase 6): Cers6<tm1.1Arte>/Cers6<tm1.1Arte> PMID:25295788
- Plin3 (perilipin 3): Plin3<tm1.1Jbki>/Plin3<tm1.1Jbki> PMID:29440067
- Cidec (cell death-inducing DFFA-like effector c): Cidec<tm1Pli>/Cidec<tm1Pli> PMID:18682832; Cidec<tm1Maka>/Cidec<tm1Maka> PMID:18654663
- Ctf1 (cardiotrophin 1): Ctf1<tm1Msd>/Ctf1<tm1Msd> PMID:21803294
- Eprs1 (glutamyl-prolyl-tRNA synthetase 1): Eprs1<tm1.1Xen>/Eprs1<tm1.1Xen> PMID:28178239
- Bscl2 (BSCL2 lipid droplet biogenesis associated, seipin): Bscl2<tm1.1Lchan>/Bscl2<tm1.1Lchan> PMID:22269949; Bscl2<tm1Geno>/Bscl2<tm1Geno> PMID:23680914
- C1qtnf2 (C1q and tumor necrosis factor related protein 2): C1qtnf2<tm1Lex>/C1qtnf2<tm1Lex> PMID:31439668
- Sertad2 (SERTA domain containing 2): Sertad2<Gt(OST98734)Lex>/Sertad2<Gt(OST98734)Lex> PMID:23291629
- Plaat3 (phospholipase A and acyltransferase 3): Plaat3<tm1.1Hsul>/Plaat3<tm1.1Hsul> PMID:19136964
- Cidea (cell death-inducing DNA fragmentation factor, alpha subunit-like effector A): Cidea<tm1Pli>/Cidea<tm1Pli> PMID:12910269
- Apol6 (apolipoprotein L 6): Apol6<em1Hsul>/Apol6<em1Hsul> PMID:38167864
- Ecscr (endothelial cell surface expressed chemotaxis and apoptosis regulator): Ecscr<tm1a(KOMP)Wtsi>/Ecscr<tm1a(KOMP)Wtsi> PMID:26692198
- Pde3b (phosphodiesterase 3B, cGMP-inhibited): Pde3b<tm1Yhc>/Pde3b<tm1Yhc> PMID:17143332
- Plin1 (perilipin 1): Plin1<tm1Asg>/Plin1<tm1Asg> PMID:16595669; Plin1<tm1Chan>/Plin1<tm1Chan> PMID:11101849; Plin1<tm1Cdl>/Plin1<tm1Cdl> PMID:11371650
- Plin5 (perilipin 5): Plin5<tm1e(KOMP)Wtsi>/Plin5<tm1e(KOMP)Wtsi> PMID:25161888
- Fam13a (family with sequence similarity 13, member A): Fam13a<tm1e(KOMP)Wtsi>/Fam13a<tm1e(KOMP)Wtsi> PMID:29386390
- Angptl4 (angiopoietin-like 4): Angptl4<Gt(OST352973)Lex>/Angptl4<Gt(OST352973)Lex> PMID:17609370; Angptl4<tm1Lex>/Angptl4<tm1Lex> PMID:17609370
- Ptpn11 (protein tyrosine phosphatase, non-receptor type 11): Ptpn11<tm1.1Ics>/Ptpn11<+> PMID:25288766
- Sik2 (salt inducible kinase 2): Sik2<tm1Lex>/Sik2<tm1Lex> PMID:24898145
- Fgf21 (fibroblast growth factor 21): Fgf21<tm1Nit>/Fgf21<tm1Nit> PMID:19589869
- G0s2 (G0/G1 switch gene 2): G0s2<tm1(KOMP)Vlcg>/G0s2<tm1(KOMP)Vlcg> PMID:24194501; G0s2<tm1Jgte>/G0s2<tm1Jgte> PMID:25381555
- Cav1 (caveolin 1, caveolae protein): Cav1<tm1Mls>/Cav1<tm1Mls> PMID:22326219
- Rasgrf1 (RAS protein-specific guanine nucleotide-releasing factor 1): Rasgrf1<tm1Esn>/Rasgrf1<tm1Esn> PMID:12805218

Phenotype: enhanced lipolysis
increase in the rate of the hydrolysis of fat into free fatty acids
Identifier: MP:0008034
Synonyms: increased lipolysis
Parent terms: is a abnormal lipolysis
